Set: RMDDL(WBbt:0005039)
Species: Caenorhabditis elegans
Database: WormEnrichr library Anatomic Associations WormBase 2018
Set type: genes associated with an anatomical structure

Genes (27):
- acc-1 (Acetylcholine-gated chloride channel subunit acc-1;Ligand-gated ion channel 50)
- ace-3 (Carboxylic ester hydrolase)
- ace-4 (Carboxylic ester hydrolase)
- add-1 (Adducin-related protein 1;Class II aldolase/adducin N-terminal domain-containing protein)
- ast-1 (Transcription factor ast-1)
- casy-1 (Calsyntenin C-terminal domain-containing protein;Secreted calsyntenin-1)
- cho-1 (High-affinity choline transporter 1)
- dop-6 (G-protein coupled receptors family 1 profile domain-containing protein)
- efn-2 (Ephrin RBD domain-containing protein)
- egl-4 (cGMP-dependent protein kinase;cGMP-dependent protein kinase egl-4)
- glr-1 (Glutamate receptor 1)
- glr-2 (Glutamate receptor 2)
- grk-2 (G protein-coupled receptor kinase 2)
- mgl-1 (G-protein coupled receptors family 3 profile domain-containing protein;putative metabotropic glutamate receptor mgl-1)
- mpz-1 (PDZ domain-containing protein)
- msi-1 (RNA-binding protein Musashi homolog 1)
- pxf-1 (Rap guanine nucleotide exchange factor;Rap guanine nucleotide exchange factor 2)
- rig-1 (neuRonal IGCAM)
- rig-5 (Ig-like domain-containing protein)
- rig-6 (Contactin rig-6)
- ser-1 (G-protein coupled receptors family 1 profile domain-containing protein)
- unc-17 (Vesicular acetylcholine transporter unc-17)
- unc-42 (Homeobox protein unc-42)
- unc-46 (Lysosome-associated membrane glycoprotein 5)
- unc-7 (Innexin;Innexin unc-7)
- vem-1 (Protein vem-1)
- wrk-1 (Ig-like domain-containing protein)
